Disease: Toxemia of pregnancy
Species: Homo sapiens
Database: DisGeNET, all sources
UMLS: C4551893
Class: Disease or Syndrome

Score below 0.1, mostly text-mined (6):
- AGT (angiotensinogen)
- CAD (carbamoyl-phosphate synthetase 2, aspartate transcarbamylase, and dihydroorotase)
- IGF2 (insulin like growth factor 2)
- TGFB1 (transforming growth factor beta 1)
- PDE5A (phosphodiesterase 5A)
- ATP6AP2 (ATPase H+ transporting accessory protein 2)
